Dysdiadochokinesis
Homo sapiens, DisGeNET, all sources

UMLS: C0234979
Class: Sign or Symptom

Score 0.1 to 0.3 (48):
ABCB7 ERCC8 DAB1 ATN1 FMR1 GJB1 GRID2 GRM1 ITPR1 KCNC1 KCNJ10 MRE11 PDGFB PDGFRB POU3F4 PPP2R2B RFC1 ATXN1 ATXN2 ATXN7 SLC9A1 SLC18A2 SLC20A2 SPG7 SPTBN2
ELOVL4 TTPA VLDLR XRCC1 XRCC4 PLA2G6 PDE8B SQSTM1 STUB1 TUBB4A AFG3L2 SETX NFASC ATXN10 TTC19 MSTO1 SLC30A10 POLR3B COQ8A FA2H WDR81 JMJD8 CCDC88C

Score below 0.1, mostly text-mined (1):
BRAF
